Organism: Mus musculus
Source: Gene Ontology annotations
Aspect: biological process
Evidence codes: IGI genetic interaction; IMP mutant phenotype

Genes annotated directly (2):
- Sufu (SUFU negative regulator of hedgehog signaling): acts upstream of or within, IGI with Gli1 PMID:16316410; IGI with Gli2 PMID:16316410
- Tmed2 (transmembrane p24 trafficking protein 2): acts upstream of or within, IMP (occurs in endoplasmic reticulum-Golgi intermediate compartment; has input Smo) PMID:35353806

Further genes annotated to more specific terms (46):
- Hspa5 (heat shock protein family A (Hsp70) member 5)
- Arl2 (ADP-ribosylation factor-like 2)
- Taf8 (TATA-box binding protein associated factor 8)
- Sun1 (Sad1 and UNC84 domain containing 1)
- Pml (promyelocytic leukemia)
- Nr5a1 (nuclear receptor subfamily 5, group A, member 1)
- Fkrp (fukutin related protein)
- Bard1 (BRCA1 associated RING domain 1)
- Taf3 (TATA-box binding protein associated factor 3)
- Kdelr2 (KDEL (Lys-Asp-Glu-Leu) endoplasmic reticulum protein retention receptor 2)
- Supt7l (SPT7-like, STAGA complex gamma subunit)
- Hk2 (hexokinase 2)
- Grik5 (glutamate receptor, ionotropic, kainate 5 (gamma 2))
- Cdk5 (cyclin dependent kinase 5)
- Syne1 (spectrin repeat containing, nuclear envelope 1)
- Rer1 (retention in endoplasmic reticulum sorting receptor 1)
- Csprs (component of Sp100-rs)
- Akt1 (Akt serine/threonine kinase 1)
- Topors (topoisomerase I binding, arginine/serine-rich)
- Arl2bp (ADP-ribosylation factor-like 2 binding protein)
- Os9 (amplified in osteosarcoma)
- Grk2 (G protein-coupled receptor kinase 2)
- Ciz1 (CDKN1A interacting zinc finger protein 1)
- Bbs4 (Bardet-Biedl syndrome 4)
- Erlec1 (endoplasmic reticulum lectin 1)
- Insig2 (insulin induced gene 2)
- Hk1 (hexokinase 1)
- Kdelr3 (KDEL (Lys-Asp-Glu-Leu) endoplasmic reticulum protein retention receptor 3)
- Pgr (progesterone receptor)
- Hnrnpu (heterogeneous nuclear ribonucleoprotein U)
- Insig1 (insulin induced gene 1)
- Hdac3 (histone deacetylase 3)
- Rangap1 (RAN GTPase activating protein 1)
- Sun2 (Sad1 and UNC84 domain containing 2)
- Kdelr1 (KDEL (Lys-Asp-Glu-Leu) endoplasmic reticulum protein retention receptor 1)
- Tspo (translocator protein)
- Txn1 (thioredoxin 1)
- Skp1 (S-phase kinase-associated protein 1)
- Gja1 (gap junction protein, alpha 1)
- Morc3 (microrchidia 3)
- Pck1 (phosphoenolpyruvate carboxykinase 1, cytosolic)
- Sp100 (nuclear antigen Sp100)
- Fam76b (family with sequence similarity 76, member B)
- Frey1 (Frey regulator of sperm-oocyte fusion 1)
- Pink1 (PTEN induced putative kinase 1)
- Park7 (Parkinson disease (autosomal recessive, early onset) 7)

GO term: maintenance of protein localization in organelle
Any process in which a protein is maintained in a specific location a specific location on or in an organelle, and is prevented from moving elsewhere. Encompasses establishment of localization in the membrane or lumen of a membrane-bounded organelle.
Identifier: GO:0072595
Synonyms: maintenance of protein localisation to organelle; maintenance of protein localization to organelle
Parent terms: is a maintenance of protein location in cell; part of protein localization to organelle
Child terms with annotated genes: maintenance of protein localization in endoplasmic reticulum (15); maintenance of protein location in nucleus (27); maintenance of protein location in mitochondrion (5)
